Organism: Danio rerio
Source: Alliance of Genome Resources curated wild-type expression
Aspect: zebrafish anatomy

Genes expressed here (33):
- stmn2a (stathmin 2a): (Hatching:Long-pec, RNA in situ) PMID:20621975
- kifbp (kinesin family binding protein): (Hatching:Long-pec, RNA in situ) PMID:20621975
- grm7p: (Larval:Day 5, RNA in situ) PMID:23047810; (Larval:Protruding-mouth, RNA in situ) PMID:23047810
- slc16a10 (solute carrier family 16 member 10): (Hatching:Long-pec, RNA in situ) PMID:23161551
- sema6bb (sema domain, transmembrane domain (TM), and cytoplasmic domain, (semaphorin) 6Bb): (Pharyngula:Prim-5, RNA in situ) PMID:22330030; (Hatching:Long-pec, RNA in situ) PMID:22330030
- trpc4a (transient receptor potential cation channel, subfamily C, member 4a): (Larval:Protruding-mouth, RNA in situ) PMID:24038627
- or30bu1 (odorant receptor, family 30, subfamily BU, member 1): (Larval:Days 7-13, RNA in situ) PMID:36944644
- nes (nestin): (Hatching:Long-pec, RNA in situ) PMID:25948585
- foxi1 (forkhead box i1): (Hatching:Long-pec, RNA in situ) PMID:12736211
- plxnb2b (plexin b2b): (Hatching:Long-pec, RNA in situ) PMID:20737504
- phox2bb (paired like homeobox 2Bb): (Juvenile:Days 30-44, immunohistochemistry) PMID:22473338; (Hatching:Long-pec, RNA in situ) PMID:23571216; 5 more
- drgx (dorsal root ganglia homeobox): (Hatching:Long-pec, RNA in situ) PMID:24214975
- stmn2b (stathmin 2b): (Hatching:Long-pec, RNA in situ) PMID:20621975
- trpa1a (transient receptor potential cation channel, subfamily A, member 1a): (Larval:Protruding-mouth, RNA in situ) PMID:35168237
- cbfb (core-binding factor subunit beta): (Larval:Protruding-mouth, RNA in situ) PMID:28708822; (Larval:Day 5, RNA in situ) PMID:28708822
- dre-mir-183 (microRNA 183): (Larval:Day 5, RNA in situ) PMID:17711588
- runx1 (RUNX family transcription factor 1): (Larval:Protruding-mouth, RNA in situ) PMID:28708822; (Larval:Day 5, RNA in situ) PMID:28708822
- sema6d (semaphorin 6D): (Hatching:Long-pec, RNA in situ) PMID:22330030
- fgfr3 (fibroblast growth factor receptor 3): (Larval:Protruding-mouth, RNA in situ) PMID:23850987; (Hatching:Pec-fin, RNA in situ) PMID:23850987
- neurog1 (neurogenin 1): (Pharyngula:Prim-25, RNA in situ) PMID:12736211; (Pharyngula:Prim-5, RNA in situ) PMID:12736211; 2 more
- trpa1b (transient receptor potential cation channel, subfamily A, member 1b): (Larval:Protruding-mouth, RNA in situ) PMID:35168237
- prkcaa (protein kinase C, alpha, a): (Larval:Day 5, RNA in situ) PMID:29341136; (Larval:Protruding-mouth, RNA in situ) PMID:29341136
- cdh6 (cadherin 6): (Pharyngula:Prim-15, RNA in situ) PMID:21584906; (Pharyngula:Prim-5, RNA in situ) PMID:21584906; 1 more
- lepr (leptin receptor): (Larval:Protruding-mouth, RNA in situ) PMID:19941865; (Larval:Day 4, RNA in situ) PMID:19941865
- elavl3 (ELAV like RNA binding protein 3): (Larval:Protruding-mouth, RNA in situ) PMID:24089481
- neflb (neurofilament light chain b): (Hatching:Pec-fin, RNA in situ) PMID:30569449; (Larval:Protruding-mouth, RNA in situ) PMID:30569449; 1 more
- tlx3b (T cell leukemia homeobox 3b): (Hatching:Long-pec, RNA in situ) PMID:24214975
- phox2a (paired like homeobox 2A): (Hatching:Long-pec, RNA in situ) PMID:12736211; (Pharyngula:Prim-25, RNA in situ) PMID:12736211; 2 more
- neurod1 (neuronal differentiation 1): (Larval:Protruding-mouth, RNA in situ) PMID:24089481; (Hatching:Long-pec, RNA in situ) PMID:22841760; 2 more
- adam19b (ADAM metallopeptidase domain 19b): (Larval:Day 4, RNA in situ) PMID:30894803; (Larval:Protruding-mouth, RNA in situ) PMID:30894803
- crestin (crestin): (Pharyngula:Prim-25, RNA in situ) PMID:26354419
- nefla (neurofilament light chain a): (Hatching:Long-pec, RNA in situ) PMID:30569449; (Hatching:Pec-fin, RNA in situ) PMID:30569449; 1 more
- runx3 (RUNX family transcription factor 3): (Larval:Day 5, RNA in situ) PMID:28708822; (Larval:Protruding-mouth, RNA in situ) PMID:28708822

Further genes annotated to more specific terms (11):
- pax2a (paired box 2a)
- entpd3 (ectonucleoside triphosphate diphosphohydrolase 3)
- cadm1a (cell adhesion molecule 1a)
- cadm3 (cell adhesion molecule 3)
- cadm2a (cell adhesion molecule 2a)
- gfra1a (gdnf family receptor alpha 1a)
- pcsk1nl (proprotein convertase subtilisin/kexin type 1 inhibitor, like)
- gfra2a (GDNF family receptor alpha 2a)
- p2rx2 (purinergic receptor P2X, ligand-gated ion channel, 2)
- cadm4 (cell adhesion molecule 4)
- cdh4 (cadherin 4, type 1, R-cadherin (retinal))

Structure: vagal ganglion
Identifier: ZFA:0007067
Synonyms: gX
Parent terms: is a epibranchial ganglion
Child terms with annotated genes: vagal ganglion 1 (20); vagal ganglion 2 (14); vagal ganglion 3 (13); vagal ganglion 4 (15)
